# strabismus

Organism: Danio rerio
Source: Alliance of Genome Resources disease annotations
Evidence codes: IEA electronic annotation

A hyperopia that is characterized by eyes that do not properly align with each other when looking at an object.

Associated genes (1):
- bmp4 (bone morphogenetic protein 4): marker via orthology, IEA based on BMP4 (Hsa)

Further genes annotated to more specific terms (7):
- chn1 (chimerin 1)
- colec11 (collectin subfamily member 11)
- foxl2a (forkhead box L2a)
- foxl2b (forkhead box L2b)
- mafba (MAF bZIP transcription factor Ba)
- mafbb (v-maf avian musculoaponeurotic fibrosarcoma oncogene homolog Bb)
- sall4 (spalt-like transcription factor 4)

Identifier: DOID:540
Synonyms: Comitant Strabismus; Convergent Comitant Strabismus; Noncomitant Strabismus; Phoria; phorias; squint
Parent terms: is a ocular motility disease; is a hyperopia
Child terms with annotated genes: 3MC syndrome 2 (1); Duane retraction syndrome (6)
